# pancreas specific

Organism: Homo sapiens
Source: miEAA, isomiRdb Tissue specific mature

microRNAs (6):
hsa-miR-200a-5p, hsa-miR-216b-5p, hsa-miR-216b-3p, hsa-miR-194-3p, hsa-miR-217-3p, hsa-miR-802
